aromatic amino acid family metabolic process
Mus musculus, miEAA, miRPathDB GO Biological process mature

microRNAs (1):
- mmu-miR-3062-5p
